Male infertility due to large-headed multiflagellar polyploid spermatozoa ORPHA:137893
Homo sapiens, Enrichr library Orphanet Augmented 2021

Set type: genes associated with a disease
Resource: http://www.orphadata.org/

Genes (101):
- PFDN2 (prefoldin subunit 2)
- MAGEB17 (MAGE family member B17)
- DAXX (death domain associated protein)
- SARS2 (seryl-tRNA synthetase 2, mitochondrial)
- RPL23P2 (ribosomal protein L23 pseudogene 2)
- PIDD1 (p53-induced death domain protein 1)
- HMGA1 (high mobility group AT-hook 1)
- CIB2 (calcium and integrin binding family member 2)
- KDM4D (lysine demethylase 4D)
- XAB2 (XPA binding protein 2)
- TRIM28 (tripartite motif containing 28)
- NT5DC2 (5'-nucleotidase domain containing 2)
- AKT1S1 (AKT1 substrate 1)
- ZNF579 (zinc finger protein 579)
- MOSPD3 (motile sperm domain containing 3)
- ERCC2 (ERCC excision repair 2, TFIIH core complex helicase subunit)
- SRF (serum response factor)
- KCNE5 (potassium voltage-gated channel subfamily E regulatory subunit 5)
- GEMIN8P4 (gem nuclear organelle associated protein 8 pseudogene 4)
- NPIPA5 (nuclear pore complex interacting protein family member A5)
- GTF2H4 (general transcription factor IIH subunit 4)
- BCL2L12 (BCL2 like 12)
- SNAPC2 (small nuclear RNA activating complex polypeptide 2)
- HDAC3 (histone deacetylase 3)
- RAC3 (Rac family small GTPase 3)
- SLC9A5 (solute carrier family 9 member A5)
- ZSWIM9 (zinc finger SWIM-type containing 9)
- PGBD1 (piggyBac transposable element derived 1)
- DCAF15 (DDB1 and CUL4 associated factor 15)
- HESX1 (HESX homeobox 1)
- MPV17L2 (MPV17 mitochondrial inner membrane protein like 2)
- FOXRED1 (FAD dependent oxidoreductase domain containing 1)
- DNAJB5 (DnaJ heat shock protein family (Hsp40) member B5)
- CCDC116 (coiled-coil domain containing 116)
- C1QTNF12 (C1q and TNF related 12)
- CNOT3 (CCR4-NOT transcription complex subunit 3)
- IFI27L1 (interferon alpha inducible protein 27 like 1)
- RFNG (RFNG O-fucosylpeptide 3-beta-N-acetylglucosaminyltransferase)
- CCNE1 (cyclin E1)
- NRN1L (neuritin 1 like)
- C8orf58 (chromosome 8 open reading frame 58)
- SLC29A1 (solute carrier family 29 member 1 (Augustine blood group))
- SRM (spermidine synthase)
- SAPCD1 (suppressor APC domain containing 1)
- ACTMAP (actin maturation protease)
- MAPK7 (mitogen-activated protein kinase 7)
- AURKC (aurora kinase C)
- TRIP10 (thyroid hormone receptor interactor 10)
- PPM1J (protein phosphatase, Mg2+/Mn2+ dependent 1J)
- SGTA (small glutamine rich tetratricopeptide repeat co-chaperone alpha)
- BAX (BCL2 associated X, apoptosis regulator)
- SIRT3 (sirtuin 3)
- SPINDOC (spindlin interactor and repressor of chromatin binding)
- GUCA1B (guanylate cyclase activator 1B)
- PLAU (plasminogen activator, urokinase)
- KLHL17 (kelch like family member 17)
- CCHCR1 (coiled-coil alpha-helical rod protein 1)
- CEL (carboxyl ester lipase)
- RNF26 (ring finger protein 26)
- ZDHHC19 (zDHHC palmitoyltransferase 19)
- CCDC106 (coiled-coil domain containing 106)
- PELP1 (proline, glutamate and leucine rich protein 1)
- CRYBA4 (crystallin beta A4)
- CSNK2B (casein kinase 2 beta)
- SPATC1L (spermatogenesis and centriole associated 1 like)
- PORCN (porcupine O-acyltransferase)
- ZNF177 (zinc finger protein 177)
- HROB (homologous recombination factor with OB-fold)
- MEN1 (menin 1)
- GSK3A (glycogen synthase kinase 3 alpha)
- SOX15 (SRY-box transcription factor 15)
- LRRC42 (leucine rich repeat containing 42)
- POFUT2 (protein O-fucosyltransferase 2)
- TSLP (thymic stromal lymphopoietin)
- GPR3 (G protein-coupled receptor 3)
- MED24 (mediator complex subunit 24)
- ASIC3 (acid sensing ion channel subunit 3)
- NAT14 (N-acetyltransferase 14 (putative))
- FRS3 (fibroblast growth factor receptor substrate 3)
- FHL3 (four and a half LIM domains 3)
- KPTN (kaptin, actin binding protein)
- CDK16 (cyclin dependent kinase 16)
- SMARCB1 (SWI/SNF related BAF chromatin remodeling complex subunit B1)
- PHF13 (PHD finger protein 13)
- ZNF784 (zinc finger protein 784)
- MMP14 (matrix metallopeptidase 14)
- HSD17B14 (hydroxysteroid 17-beta dehydrogenase 14)
- FGF11 (fibroblast growth factor 11)
- CAPNS1 (calpain small subunit 1)
- C20orf96 (chromosome 20 open reading frame 96)
- C19orf18 (chromosome 19 open reading frame 18)
- PCSK4 (proprotein convertase subtilisin/kexin type 4)
- RANGRF (RAN guanine nucleotide release factor)
- CARM1 (coactivator associated arginine methyltransferase 1)
- PEX14 (peroxisomal biogenesis factor 14)
- FKBPL (FKBP prolyl isomerase like)
- ERAL1 (Era like 12S mitochondrial rRNA chaperone 1)
- KCND1 (potassium voltage-gated channel subfamily D member 1)
- NOC4L (nucleolar complex associated 4 homolog)
- VEGFB (vascular endothelial growth factor B)
- MAD2L2 (mitotic arrest deficient 2 like 2)
